KLF5 (KLF transcription factor 5)
Homo sapiens, ChEA3 tissue library, urinary

Content: genes co-expressed with the factor in samples of this tissue

Co-expressed genes (300):
PTK6, IL20RA, RAPGEFL1, ADGRF4, TP63, ARHGAP32, POF1B, KLF3, FXYD3, NIPAL2, C1orf116, EHF, PERP, IKZF2, SDC1, LRRC1, ESRP1, ZDHHC20, AC093162.5, LRATD1, KRT19, EVPL, RAB25, FOXA1, NECTIN4,
ZBTB7C, GPD2, STK24, SACK1B, STYK1, B3GNT3, BICDL2, SERINC5, LAD1, BLCAP, MPZL2, SLC38A2, SSH3, S100P, NHSL3, IRF6, GRHL2, RAB27B, GRHL3, ATP8B1, PPL, ARL14, TMEM154, SACK1H, SLK,
PIK3C2B, DUOXA1, NECTIN1, BCAS1, MAST4, CBLC, CDH1, TRIM29, NIPAL1, DQX1, MAPK13, TNS4, ZDHHC13, EPN3, CDC42BPG, RARG, DTX4, INAVA, F11R, OSBPL2, ESRP2, CORO2A, FOXQ1, NCOA3, LYPD6B,
TNFRSF21, HEBP2, PLEKHA7, TACSTD2, ARHGAP27, CTNND1, ERBB3, TMEM184A, AGR2, HPGD, ATP11B, CAST, SNX33, CAPNS2, CDC50B, BTBD16, CNKSR1, N4BP1, SDR42E1, AHR, GNA15, RNF128, CYP4F22, SMIM22, TNK1,
GAREM1, SLITRK6, TMEM87B, LNX2, TRAK1, LRP11, CYP4F12, ADAM10, SDCBP2, GPR87, DUOX1, VSIG2, FAM110C, TC2N, CAB39L, NPAS2, RHBDL2, SYTL1, TRERF1, MFSD6, MAP3K5, DAPP1, SLC38A1, FER1L4, ENTPD3,
SLC44A5, ARHGAP23, IQANK1, ARAP2, LYPD3, BHLHE41, ZNF385A, FAM174B, TMEM165, RPS12P26, CHMP4C, RIPK3, TBX3, GJB7, REL, PGM2, TTC22, PPP1R13L, FOSL2, ZNF217, CLMB, PROM2, RBBP8NL, RP11-507K12.1, CRYBG2,
FAT1, DGKA, ANXA8, CAPN1, RIOK3, ALDH3B2, ITPRIPL2, MICAL2, MYH14, PKP3, CNGB3, OXR1, TMPRSS4, SEMA4B, SH3TC2, RP11-255H23.2, ZNF440, MST1R, TMC7, CD46, S100A14, RP5-1049G16.4, ABHD17C, GPR78, PPARG,
TMEM79, SH2D4A, TNFAIP2, ATP2C2, SRC, MAOA, OVOL1, CROT, MEAK7, KB-1562D12.2, TNNI2, ACOX3, SPINT1, DENND2D, EDARADD, DTX2, SERINC2, RP11-927P21.5, CTAGE4, HS3ST1, ACER2, RAB15, GJB6, ZNF436, LPAR5,
ITGB4, EHBP1L1, PADI3, ANXA8L1, RP11-544M22.13, LPCAT4, PLEKHN1, TMBIM1, GALNT1, BNIP3P39, ARFGEF3, SPTSSB, ADGRF1, FHIP1A, PLEKHG6, KB-1562D12.3, SAMD12, RNF39, KHNYN, RP11-385D13.1, PLCD3, BAIAP2L1, SGPL1, NT5C2, FGFR3,
RP11-420A21.1, CRYBG1, NDUFS5P1, CRIPTOP5, SYT8, AGO4, SACK1F, NPEPPS, GALNT3, SMAD3, ZNF626, CLCA4, EDEM1, MMP28, MOB3C, CYB5R2, PLXNB3, RALGAPB, AQP3, NIPAL4, FUT3, C6orf132, PRICKLE3, DUX4L50, B4GALT4,
ASCC2, ZNF185, JUP, ZMYND8, FERMT1, OR1J4, GATA3, RP11-269G24.7, ARFGEF1, CARD11, RAB11FIP1, GM2A, ZNF750, TMEM40, SRPX2, CARD6, VPS4B, CYP19A1, GLTP, PPFIBP2, PLBD1, PTPRU, CASQ1, RP11-32A1.2, MYCL,
EPHA1, IRS1, AHNAK, STS, TMEM181, ZNF33BP1, MPP7, VIPR1, HECA, SERPINB5, DHRS2, GPR15LG, TMEM117, IDH1, LIMK2, OR5M11, QSOX1, APOL1, DDI2, WSB2, ZNF737, RPL9P30, ZNF600, SIDT1, EPHB6
